Organism: Homo sapiens
Source: Harmonizome dataset DISEASES Text-mining Gene-Disease Association Evidence Scores 2025
Set type: disease
Association: gene-disease associations from automated text-mining of biomedical literature
Measurement: association by text-mining

Genes (96):
VIP SST MEN1 GAST PPY CHGA GCG SSTR2 SCT ENO2 SSTR5 NTS DAXX SYP POMC SSTR1 GHRH INS ATP4A ATP12A PTHLH ATRX NF1 MLN PTH
SSTR3 HRH2 CDKN1B MTOR SSTR4 VIPR1 GHRL PRL SNED1 TSC2 IFNA2 IFNA17 FOXN3 IFNA16 IFNA21 IFNA10 IFNA7 IFNA14 IFNA6 IFNA8 IFNA5 IFNA13 IFNA4 CHGB JUND
IGF1 IFNA1 DEPDC5 CDKN2C VIPR2 MUTYH ISL1 TAC1 CCDC116 REN IGF2 MGMT RET NCAM1 MEA1 GRP EPO SMAD4 CCK CORT TP53 CDX2 PIK3CA GH1 CASR
SSR2 CRH PHLDA3 CEACAM5 TSC1 INSM1 AKT1 ATP6V0E1 KMT2C SETD2 GNAS KIT CDC73 CRYBG1 PTEN CFTR CDKN2A ADM PIK3CG KLLN PIK3CB

Set: VIPoma
